Failure to thrive in infant
Homo sapiens, Enrichr library DisGeNET

Set type: genes associated with a disease
Resource: https://www.disgenet.org

Genes (26):
MKRN3, ASXL3, SCNN1G, MRGPRF, GLI1, CYP11B2, APOB, SURF1, WAS, HTC2, SAR1B, KCNJ1, RAG2, RFT1, HIP1, MRC1, EIF3K, LEMD3, PAX7, ALDOB, NR4A1, PAFAH1B1, ICR1, MPV17, SLC4A1,
RBFOX2
